Relations of Homo sapiens DCAF4L2 in curated interaction databases, through Pathway Commons

DCAF4L2 interacts with ANKRD40 (BioGRID) [PMID 33961781]; ANXA2 (BioGRID) [PMID 27158335]; CCT2 (BioGRID) [PMID 33961781]; CCT6A (BioGRID) [PMID 33961781]; CCT6B (BioGRID) [PMID 26186194, 33961781]; CCT8 (BioGRID) [PMID 27158335]; CFL1 (BioGRID) [PMID 27158335]; CLUH (IntAct/BioGRID) [PMID 26186194, 27158335, 28514442, 33961781]; COPS2 (BioGRID) [PMID 26186194, 27158335]; COPS3 (BioGRID) [PMID 27158335]; COPS4 (BioGRID) [PMID 27158335]; COPS5 (BioGRID) [PMID 27158335]; COPS6 (BioGRID) [PMID 27158335]; COPS7B (BioGRID) [PMID 27158335]; COPS8 (BioGRID) [PMID 27158335]; CUL4A (IntAct/BioGRID) [PMID 26186194, 27158335, 28514442, 33961781]; CUL4B (IntAct/BioGRID) [PMID 26186194, 27158335, 28514442, 33961781]; DCAF15 (BioGRID) [PMID 31452512]; DDB1 (BioGRID) [PMID 27158335, 33961781]; GPS1 (BioGRID) [PMID 27158335]; GSTP1 (BioGRID) [PMID 27158335]; H1-2 (BioGRID) [PMID 27158335]; H1-3 (BioGRID) [PMID 27158335]; HNRNPA2B1 (BioGRID) [PMID 27158335]; HNRNPK (BioGRID) [PMID 27158335].
DCAF4L2 interacts with HSPA5 (BioGRID) [PMID 27158335]; HSPA8 (BioGRID) [PMID 27158335]; HSPD1 (BioGRID) [PMID 27158335]; LONP1 (BioGRID) [PMID 33961781]; MYL6 (BioGRID) [PMID 27158335]; NCL (BioGRID) [PMID 27158335]; NUDC (IntAct) [PMID 25036637]; PABPC1 (BioGRID) [PMID 27158335]; PDRG1 (BioGRID) [PMID 33961781]; PPM1B (BioGRID) [PMID 27158335]; PRDX1 (BioGRID) [PMID 27158335]; PRMT5 (BioGRID) [PMID 27158335]; PYGL (IntAct/BioGRID) [PMID 26186194, 28514442, 33961781]; TCP1 (BioGRID) [PMID 33961781]; TRIM21 (BioGRID) [PMID 27158335]; YBX1 (BioGRID) [PMID 27158335].